Gene list: RUXOLITINIB
Species: Homo sapiens
Database: Harmonizome dataset DGIdb Drug Targets 2026
Link: https://dgidb.org/results?searchType=drug&searchTerms=RUXOLITINIB
Set type: drug
Association: protein-drug associations by data aggregation and curation
Measurement: association by data aggregation

Genes (13):
SH2B3, IL7R, CSF3R, JAK2, PLAUR, JAK1, JAK3, VHL, TYK2, BRAF, FLT3, TP53, CYP3A4
